Set: PMC2275788__F2
Species: Homo sapiens
Database: Harmonizome dataset PFOCR Pathway Figure Associations 2024
Description: Mapping Genetically Compensatory Pathways from Synthetic Lethal Interactions in Yeast (Pathway Figure Optical Character Recognition, )
Study: PMC2275788
Link: https://pfocr.wikipathways.org/figures/PMC2275788__F2.html
Set type: pathway
Association: protein-pathway associations extracted from figures in published literature
Measurement: association by literature curation

Genes (13):
- ARL1 (ARF like GTPase 1)
- ARL3 (ARF like GTPase 3)
- BUB1 (BUB1 mitotic checkpoint serine/threonine kinase)
- BUB3 (BUB3 mitotic checkpoint protein)
- CDC73 (cell division cycle 73)
- RAD18 (RAD18 E3 ubiquitin protein ligase)
- RAD50 (RAD50 double strand break repair protein)
- RAD51 (RAD51 recombinase)
- RAD52 (RAD52 DNA repair protein)
- SAP30 (Sin3A associated protein 30)
- TAF9 (TATA-box binding protein associated factor 9)
- VPS29 (VPS29 retromer complex component)
- VPS51 (VPS51 subunit of GARP complex)
